Organism: Homo sapiens
Source: Harmonizome dataset GeneSigDB Published Gene Signatures
Set type: PubMedID
Association: gene-PubMedID associations by PubMedID of publication reporting gene signature
Measurement: association by data aggregation

Genes (37):
- IFT122 (intraflagellar transport 122)
- SCAND1 (SCAN domain containing 1)
- METTL3 (methyltransferase 3, N6-adenosine-methyltransferase complex catalytic subunit)
- CEACAM5 (CEA cell adhesion molecule 5)
- IFI27 (interferon alpha inducible protein 27)
- KLK5 (kallikrein related peptidase 5)
- NUDT3 (nudix hydrolase 3)
- SGCB (sarcoglycan beta)
- EFEMP1 (EGF-like fibulin extracellular matrix protein 1)
- PLAU (plasminogen activator, urokinase)
- BLZF1 (basic leucine zipper nuclear factor 1)
- UQCRB (ubiquinol-cytochrome c reductase binding protein)
- SYNE2 (spectrin repeat containing nuclear envelope protein 2)
- NOTCH3 (notch receptor 3)
- RALBP1 (ralA binding protein 1)
- PNKP (polynucleotide kinase 3'-phosphatase)
- EIF5A (eukaryotic translation initiation factor 5A)
- GMFG (glia maturation factor gamma)
- CCND2 (cyclin D2)
- CDKN1A (cyclin dependent kinase inhibitor 1A)
- ARHGAP4 (Rho GTPase activating protein 4)
- PHLDA1 (pleckstrin homology like domain family A member 1)
- ELOC (elongin C)
- KLK6 (kallikrein related peptidase 6)
- HIF1AN (hypoxia inducible factor 1 subunit alpha inhibitor)
- GATA3 (GATA binding protein 3)
- MKNK1 (MAPK interacting serine/threonine kinase 1)
- SST (somatostatin)
- LZTR1 (leucine zipper like post translational regulator 1)
- DNAJB12 (DnaJ heat shock protein family (Hsp40) member B12)
- OASL (2'-5'-oligoadenylate synthetase like)
- SIPA1L1 (signal induced proliferation associated 1 like 1)
- NCAPD2 (non-SMC condensin I complex subunit D2)
- PDK1 (pyruvate dehydrogenase kinase 1)
- DEFA5 (defensin alpha 5)
- RASA1 (RAS p21 protein activator 1)
- TLE2 (TLE family member 2, transcriptional corepressor)

Gene set: 15467184-Table1a
Study: PMID:15467184
Link: http://genesigdb.org/genesigdb/signaturedetail.jsp?signatureId=15467184-Table1a
